retinitis pigmentosa
Rattus norvegicus, Rat Genome Database disease ontology annotations

A retinal degeneration characterized by the gradual deterioration of the photoreceptors or the retinal pigment epithelium of the retina leading to progressive sight loss.

Identifier: DOID:10584
Synonyms: pericentral pigmentary retinopathy; pigmentary retinopathies; pigmentary retinopathy; RP; tapetoretinal degeneration; tapetoretinal degenerations
Parent terms: is a retinal degeneration; is a fundus dystrophy; is a Hereditary Eye Diseases
Child terms with annotated genes: Usher syndrome (31); Alstrom syndrome (4); retinitis pigmentosa 102 (1); retinitis pigmentosa 103 (1); retinitis pigmentosa 105 (1); retinitis pigmentosa 106 (1); retinitis pigmentosa 107 (1); retinitis pigmentosa 108 (1); isolated microphthalmia 5 (2); retinitis pigmentosa 76 (1); retinitis pigmentosa 96 (1); retinitis pigmentosa 93 (1); retinitis pigmentosa 91 (3); retinitis pigmentosa 92 (1); retinitis pigmentosa 79 (1); retinitis pigmentosa 98 (1); retinitis pigmentosa 97 (1); retinitis pigmentosa 80 (1); retinitis pigmentosa 78 (1); retinitis pigmentosa 99 (1); retinopathy-sensory neuropathy syndrome (2); Senior-Loken syndrome 4 (1); retinitis pigmentosa 100 (1); retinitis pigmentosa 101 (1); early-childhood-onset neurodegeneration with retinitis pigmentosa, sensorineural hearing loss, and demyelinating peripheral neuropathy (1); multiple congenital anomalies-hypotonia-seizures syndrome 3 (1); PHARC syndrome (1); retinitis pigmentosa 81 (1); cone-rod dystrophy 14 (2); retinitis pigmentosa 77 (1); retinal cone dystrophy 4 (1); short stature, hearing loss, retinitis pigmentosa, and distinctive facies (1); short-rib thoracic dysplasia 9 with or without polydactyly (2); Leber congenital amaurosis 14 (2); Leber congenital amaurosis 3 (1); retinitis pigmentosa 59 (2); retinitis pigmentosa 20 (1); retinitis pigmentosa 19 (1); retinitis pigmentosa 32 (1); retinitis pigmentosa 18 (1); retinitis pigmentosa 35 (1); retinitis pigmentosa 12 (1); retinitis pigmentosa 67 (1); retinitis pigmentosa 39 (1); retinitis pigmentosa 75 (1); retinitis pigmentosa 58 (1); retinitis pigmentosa 71 (1); retinitis pigmentosa 54 (1); retinitis pigmentosa 28 (1); retinitis pigmentosa 33 (1); retinitis pigmentosa 38 (1); retinitis pigmentosa 26 (1); retinitis pigmentosa 47 (1); retinitis pigmentosa 55 (1); retinitis pigmentosa 56 (1); retinitis pigmentosa 4 (1); retinitis pigmentosa 61 (1); retinitis pigmentosa 68 (1); retinitis pigmentosa 40 (14); retinitis pigmentosa 41 (1)
Evidence codes: IAGP association of genotype and phenotype; IDA direct assay; IEP expression pattern; IMP mutant phenotype; ISO sequence orthology; ISS sequence or structural similarity

Genes annotated directly (180):
- Cfap410: ISO from ClinVar PMID:23105016
- Pitpnm3: ISO from ClinVar PMID:28492532
- Hk1: ISO PMID:25190649
- Rims1: ISO from ClinVar PMID:25741868
- Cep78: ISO from ClinVar PMID:25741868
- Samd11: ISO from ClinVar PMID:25741868
- Cfap20: ISO from ClinVar PMID:25741868
- Znf408: ISO from ClinVar PMID:28095122
- Ankrd11: ISO from ClinVar PMID:25741868
- Arl2bp: ISO from ClinVar PMID:23849777
- Prps1: ISO PMID:25491489
- Gucy2e: ISO from ClinVar PMID:10951519; ISO from CTD PMID:16272259 | susceptibility, ISO PMID:11565546
- Klhl7: ISO from ClinVar PMID:19520207
- Cacna1f (calcium voltage-gated channel subunit alpha1 F): ISO from ClinVar PMID:25741868
- Bbs9: ISO from ClinVar PMID:30718709
- Capn5: ISO from ClinVar PMID:28492532
- Topors (TOP1 binding arginine/serine rich protein, E3 ubiquitin ligase): ISO from ClinVar PMID:18509552
- Cngb3: ISO from ClinVar PMID:10888875; ISO from ClinVar PMID:15657609
- Msto1: ISO from ClinVar PMID:25741868
- Rnu6-1: ISO from ClinVar PMID:25741868
- Epg5: ISO from ClinVar; ISS from MouseDO
- Rdh12: ISO from ClinVar PMID:15258582; ISO from CTD PMID:16968212; ISO PMID:23701314
- Zfp513: ISO from ClinVar PMID:20227676; ISO from ClinVar PMID:28492532
- Fgfr2: treatment, IDA PMID:11319911
- Impdh1: ISO PMID:11875049; ISO from CTD PMID:11875050; ISO PMID:11875050; 3 more
- Crb1: ISO from CTD PMID:10508521; ISO from ClinVar PMID:10508521; ISO PMID:20956273 | susceptibility, ISO PMID:10508521
- Abca4: ISO from ClinVar PMID:10090887; ISO from CTD PMID:16968212; ISO PMID:23701314; 2 more | susceptibility, ISO PMID:9466990
- Rp1: ISO from ClinVar PMID:10484783; ISO PMID:23701314
- Clrn1: IAGP PMID:12145752; ISO from CTD; ISO from ClinVar PMID:11524702; 1 more
- Fth1: ISO from ClinVar PMID:14615048
- Prpf3 (pre-mRNA processing factor 3): ISO from ClinVar PMID:11773002; ISO PMID:11773002
- Rnu6-9: ISO from ClinVar PMID:25741868
- Ush1g: ISO PMID:20212494
- Prph2: ISO from ClinVar PMID:10193525; ISO from ClinVar PMID:11139241; ISO PMID:11853584; 9 more
- Phyh (phytanoyl-CoA 2-hydroxylase): ISO from ClinVar PMID:14974078
- Col2a1: ISO from ClinVar PMID:25741868
- Alms1: ISO from ClinVar PMID:17594715
- Bbs12: ISO from ClinVar PMID:30718709
- Coq8b: ISO from ClinVar PMID:25741868
- Prpf31: ISO from ClinVar PMID:16199547; ISO from ClinVar PMID:16799052; ISO PMID:23701314
- Flvcr1: ISO from ClinVar PMID:17576681
- Cfap418: ISO from CTD; ISO from ClinVar PMID:22177090; ISS from MouseDO
- Rpgr: ISO from CTD PMID:10094550; ISO from ClinVar PMID:10482958; ISO PMID:10937588; 3 more
- Itprid2: ISO from ClinVar PMID:28041643
- Mertk: ISO from CTD PMID:11062461; ISO from ClinVar PMID:11062461
- Tulp1: ISO from ClinVar PMID:10440267; ISO from ClinVar PMID:10549638; ISO PMID:23701314; 1 more
- Gphn: ISO from ClinVar PMID:15258582
- Cep290: ISO from ClinVar PMID:16199547
- Cdh23: ISO PMID:20212494; ISO from ClinVar PMID:25741868
- Pde6b<em1Baek>: IMP PMID:31009522
- Acan: treatment, ISO PMID:25646031
- Impg1: ISO from ClinVar PMID:16199547
- Prpf6: ISO from ClinVar PMID:28492532
- Idh3a: ISO from ClinVar PMID:25741868
- Pde6b: IMP PMID:31009522; ISO from ClinVar PMID:10234513; ISO from ClinVar PMID:16199547; 3 more
- Klb: ISO PMID:23796581
- Ripk1: ISO PMID:22908283
- Prpf8: ISO from ClinVar PMID:11468273; ISO PMID:11468273; ISO PMID:23701314
- Cntf: disease progression, IEP PMID:24558606
- Cnnm4: ISO from ClinVar PMID:25741868
- Vps13b: ISO from ClinVar PMID:15141358
- Aipl1 (AIP like 1 HSP90 co-chaperone): ISO from ClinVar PMID:10615133; ISO from CTD PMID:16272259 | treatment, ISO PMID:19710705
- Bbs4: ISO from ClinVar PMID:25741868
- Kiz: ISO from ClinVar PMID:24680887
- Ngf: IEP PMID:20595895
- Rpe65 (retinoid isomerohydrolase RPE65): ISO from ClinVar PMID:10090910; ISO from ClinVar PMID:10766140; ISO from ClinVar PMID:11462243; 3 more | treatment, ISO PMID:20164818
- Agbl5: ISO from ClinVar PMID:25741868
- Prom1: ISO from ClinVar PMID:10205271; ISO from ClinVar PMID:16199547
- Grin2b: IEP PMID:11925013
- Gnat1: ISO from ClinVar PMID:25741868
- Sema4a: ISO from ClinVar PMID:16199541; ISO from ClinVar PMID:25741868
- Rgr: ISO from CTD PMID:10581022; ISO from ClinVar PMID:10581022; ISO PMID:10581022
- Ush2a: ISO from ClinVar PMID:10090909; ISO from ClinVar PMID:10729113; ISO from CTD PMID:10775529; 5 more | susceptibility, ISO PMID:10775529; ISO PMID:20309401; ISO PMID:20507924
- Aifm1: treatment, IEP PMID:23951212
- Lrat: ISO from CTD; ISO PMID:11381255; ISO from ClinVar PMID:22559933; 1 more
- Or4f5: ISO from ClinVar PMID:25741868
- Mfsd8: ISO from ClinVar PMID:25333361
- Cygb: ISO from ClinVar PMID:16199547; ISO from ClinVar PMID:16938425
- Pcdh15: ISO PMID:20212494
- Opa1: ISO from ClinVar PMID:25741868
- Rho: ISO from ClinVar PMID:10521250; ISO PMID:16332273; ISO PMID:16643895; 10 more | treatment, ISO PMID:17083931; ISO PMID:21126223; ISO PMID:21268285
- Rgs9: ISO from ClinVar PMID:25741868
- Ttll5: ISO from ClinVar PMID:24791901
- Cdh3: ISO from ClinVar PMID:26306921
- Pcare: ISO from ClinVar PMID:20398884; ISO from ClinVar PMID:20398886
- Rpgrip1: ISO from ClinVar PMID:11528500; ISO PMID:12920076; ISO from CTD PMID:16272259
- Ripk3: ISO PMID:22908283
- Rp2: ISO from ClinVar PMID:10053026; ISO PMID:10937588; ISO from ClinVar PMID:10942419
- Pank2: ISO from ClinVar PMID:25741868
- Zfyve26: ISO from ClinVar PMID:15258582
- Bbs1: ISO from ClinVar PMID:12118255; ISO from ClinVar PMID:25741868
- Mfrp: ISO PMID:22605927
- Atf6: ISO from CTD PMID:26029869
- Vegfa (vascular endothelial growth factor A): ISO PMID:18326689
- Serpinf1: treatment, ISO PMID:18837062
- Bbs5: ISO from ClinVar PMID:15137946
- Ift172: ISO from ClinVar PMID:25741868
- Bbs10: ISO from ClinVar PMID:16582908
- Nyx: ISO from ClinVar PMID:25741868
- Pten: onset, IEP PMID:22432009
- Emc1 (ER membrane protein complex subunit 1): ISO from ClinVar PMID:23105016
- Ahi1 (Abelson helper integration site 1): ISO from ClinVar PMID:15322546
- Wdr19: ISO PMID:23683095; ISO from ClinVar PMID:25741868
- Kl: IEP PMID:23796581; ISO PMID:23796581
- Ttc8: ISO from ClinVar PMID:14520415
- Ttpa: ISO from CTD PMID:10896705
- Nr2e3: ISO from ClinVar PMID:10655056
- Cngb1: ISO from CTD PMID:11379879; ISO from ClinVar PMID:11379879; ISO PMID:11379879; 3 more
- Prkcg: ISO PMID:9545390
- Chm: ISO from ClinVar PMID:25741868
- Adgra3: ISO from ClinVar PMID:23105016
- Mak: ISO from ClinVar PMID:21148103
- Edn1: ISO PMID:20005906
- Ift140: ISO from ClinVar PMID:22503633
- P3h2: ISO from ClinVar PMID:24172257
- Trpm1 (transient receptor potential cation channel, subfamily M, member 1): ISO from ClinVar PMID:28492532
- Arl6 (ARF like GTPase 6): ISO from CTD; ISO from ClinVar PMID:17160889
- Hgsnat: ISO from ClinVar PMID:25741868
- Pde6g: ISO from CTD; ISO PMID:23701314; ISO from ClinVar PMID:28492532; 1 more
- Idh3b: ISO from ClinVar PMID:16199547; ISO from CTD PMID:18806796; ISO from ClinVar PMID:28492532
- Adipor1: ISO from ClinVar PMID:25741868
- Nrl: ISO from CTD PMID:10192380; ISO PMID:11879142; ISO from ClinVar PMID:15591106
- Sod1: severity, ISO PMID:19293779; ISO PMID:21736939
- Ppt1: ISO from ClinVar PMID:11520175
- Kif11: ISO from ClinVar PMID:25741868
- Guca1b: ISO from CTD PMID:15452722; ISO from ClinVar PMID:15452722; ISO from ClinVar PMID:15505030; 2 more
- Snrnp200: ISO from ClinVar PMID:16612614; ISO from ClinVar PMID:17576681; ISO PMID:19710410; 1 more
- Cyp4v3: ISO from ClinVar PMID:24480711
- Ofd1: ISO PMID:22619378
- Hgf (hepatocyte growth factor): ISO PMID:20053975
- Dhx38: ISO from ClinVar; ISO from CTD PMID:30208423
- Slc24a1: ISO from ClinVar PMID:12037007; ISO from ClinVar PMID:25741868
- Spata7: ISO from ClinVar PMID:17576681; ISO from CTD PMID:19268277; ISO from ClinVar PMID:19268277; 1 more
- Bcan: severity, ISO PMID:29150673
- Mt2: IEP PMID:20357188; ISO PMID:20357188
- Arl3: ISO from ClinVar PMID:25741868
- Myo7a (myosin VIIA): ISO from ClinVar PMID:10094549; ISO PMID:20212494
- Ift88: ISO from ClinVar PMID:25741868
- Scaper: ISO from ClinVar PMID:25741868
- Rbp3: ISO from ClinVar PMID:19074801; ISO from ClinVar PMID:23105016; ISO from CTD PMID:23486466; 1 more
- Pex1: ISO from ClinVar PMID:10384394
- Cerkl: ISO from ClinVar PMID:14681825; ISO PMID:14681825 | susceptibility, ISO PMID:14681825
- Best1: ISO from ClinVar PMID:10453731; ISO from ClinVar PMID:10798642; ISO PMID:23701314; 1 more
- Adam9 (ADAM metallopeptidase domain 9): ISO from ClinVar PMID:26261414
- Ush1c: ISO from ClinVar PMID:10973247; ISO PMID:20212494
- Unc119: ISO from CTD PMID:11006213
- Rp1l1: ISO from ClinVar PMID:25324289
- Rlbp1: ISO from ClinVar PMID:10102298; ISO PMID:11176989; ISO PMID:23701314
- Dync2h1: ISO from ClinVar PMID:23456818
- Rnu6-8: ISO from ClinVar PMID:25741868
- Cdhr1: ISO from ClinVar PMID:17576681; ISO from ClinVar PMID:23044944
- Rp9: ISO from ClinVar PMID:12032732
- Itga4: ISO from ClinVar PMID:25741868
- Sod2: ISO PMID:19293779
- Phf3: ISO from ClinVar PMID:18976725
- Fscn2: ISO PMID:11527955
- Abcd4: ISO from ClinVar PMID:25741868
- Cnga1: ISO from ClinVar; ISO from ClinVar PMID:12362048; ISO PMID:23701314; 2 more
- Bbs2: ISO from ClinVar PMID:11285252
- Cat: ISO PMID:19293779
- Ca4: ISO from ClinVar PMID:28492532 | susceptibility, ISO PMID:15090652
- Sag: ISO from ClinVar PMID:15234147; ISO PMID:23701314; ISO from CTD PMID:9565049
- Bbs7: ISO from ClinVar PMID:25741868
- Rcbtb1: ISO from ClinVar PMID:27486781
- Crb2: ISO PMID:24493795; ISS from MouseDO
- Casp7 (caspase 7): ISO PMID:23470535
- Impg2 (interphotoreceptor matrix proteoglycan 2): ISO from ClinVar PMID:17576681; ISO from ClinVar PMID:20673862
- Fam161a: ISO from ClinVar PMID:10507729; ISO from ClinVar PMID:20705278
- Pde6a: ISO from ClinVar PMID:10393062; ISO from CTD PMID:21039428; ISO from ClinVar PMID:22128245; 2 more
- Nphp4: ISO from ClinVar PMID:25741868
- Lca5: ISO from ClinVar PMID:25741868
- Crx: ISO from CTD; ISO from ClinVar PMID:10766140; ISO from ClinVar PMID:16123401; 1 more
- Cacna2d4: ISO from ClinVar PMID:25741868
- Dhdds: ISO from ClinVar PMID:21295282
- Cln3: ISO from ClinVar PMID:10332042; ISO from ClinVar PMID:17576681
- Cwc27: ISO from ClinVar PMID:17576681; ISS from MouseDO
- Reep6: ISO from ClinVar PMID:25741868
- Rab28: ISO from ClinVar PMID:30718709
- Adgrv1: ISO from ClinVar PMID:16199547
- Rom1: ISO from CTD; ISO from ClinVar PMID:16799052; ISO from ClinVar PMID:24938718

Genes annotated directly: ISO from ClinVar (9):
- Large1 (LARGE xylosyl- and glucuronyltransferase 1)
- Guca1a (guanylate cyclase activator 1A)
- Polr3b (RNA polymerase III subunit B)
- Kiaa1549 (KIAA1549 homolog)
- Col18a1 (collagen type XVIII alpha 1 chain)
- Vsx2 (visual system homeobox 2)
- Myo6 (myosin VI)
- Hivep2 (HIVEP zinc finger 2)
- Poc5 (POC5 centriolar protein)

Genes annotated directly: ISS from MouseDO (4):
Agtpbp1, Ccdc66, Cep250, Slc6a6

Further genes annotated to more specific terms (66):
- Pdzd7 (PDZ domain containing 7)
- Iqcb1 (IQ motif containing B1)
- Tfam (transcription factor A, mitochondrial)
- Slc7a14 (solute carrier family 7, member 14)
- Nek2 (NIMA-related kinase 2)
- Ift43 (intraflagellar transport 43)
- Ryr1 (ryanodine receptor 1)
- Vwa8 (von Willebrand factor A domain containing 8)
- Kcnh2 (potassium voltage-gated channel subfamily H member 2)
- Pde6c (phosphodiesterase 6C)
- Slc34a3 (solute carrier family 34 member 3)
- Pbx3 (PBX homeobox 3)
- Pomgnt1 (protein O-linked mannose N-acetylglucosaminyltransferase 1 (beta 1,2-))
- C1qtnf5 (C1q and TNF related 5)
- Arsg (arylsulfatase G)
- Kcnv2 (potassium voltage-gated channel modifier subfamily V member 2)
- Saxo6 (stabilizer of axonemal microtubules 6)
- Tmem67 (transmembrane protein 67)
- Tmem216 (transmembrane protein 216)
- Clcc1 (chloride channel CLIC-like 1)
- Pigt (phosphatidylinositol glycan anchor biosynthesis, class T)
- Idh3g (isocitrate dehydrogenase (NAD(+)) 3 non-catalytic subunit gamma)
- Psap (prosaposin)
- Trnt1 (tRNA nucleotidyl transferase 1)
- Otoa (otoancorin)
- Tango2 (transport and golgi organization 2 homolog)
- Clcn3 (Cl-/H+ antiporter 3)
- Arhgef18 (Rho/Rac guanine nucleotide exchange factor 18)
- Flvcr2 (FLVCR choline and putative heme transporter 2)
- Prcd (photoreceptor disc component)
- mt-Atp6 (ATP synthase 6, mitochondrial)
- Tbc1d32 (TBC1 domain family, member 32)
- Pcyt1a (phosphate cytidylyltransferase 1A, choline)
- Cc2d2a (coiled-coil and C2 domain containing 2A)
- Cnksr1 (connector enhancer of kinase suppressor of Ras 1)
- Rnu4-2 (RNA, U4 small nuclear 2)
- Pnpla6 (patatin like domain 6, lysophospholipase)
- Hdac6 (histone deacetylase 6)
- Prpf4 (pre-mRNA splicing tri-snRNP complex factor PRPF4)
- Med12 (mediator complex subunit 12)
- Hkdc1 (hexokinase domain containing 1)
- Rpgrip1l (Rpgrip1-like)
- Il1b (interleukin 1 beta)
- Zfhx4 (zinc finger homeobox 4)
- Slc4a7 (solute carrier family 4 member 7)
- C20h10orf105 (similar to human chromosome 10 open reading frame 105)
- Poc1b (POC1 centriolar protein B)
- Ctla4 (cytotoxic T-lymphocyte-associated protein 4)
- Lman1 (lectin, mannose-binding, 1)
- Ppargc1a (PPARG coactivator 1 alpha)
- Atp6v1b1 (ATPase H+ transporting V1 subunit B1)
- Hars1 (histidyl-tRNA synthetase 1)
- Ahr (aryl hydrocarbon receptor)
- Exosc2 (exosome component 2)
- Abhd12 (abhydrolase domain containing 12, lysophospholipase)
- Ccdc40 (coiled-coil domain 40 molecular ruler complex subunit)
- Whrn (whirlin)
- Il1a (interleukin 1 alpha)
- Dgkq (diacylglycerol kinase, theta)
- Cib2 (calcium and integrin binding family member 2)
- Klc4 (kinesin light chain 4)
- Col4a4 (collagen type IV alpha 4 chain)
- Kif3b (kinesin family member 3B)
- Espn (espin)
- Dram2 (DNA damage regulated autophagy modulator 2)
- Amh (anti-Mullerian hormone)
